CACNA1H (Homo sapiens): relations recorded in curated interaction databases

CACNA1H interacts with CCR4 (IntAct/BioGRID) [PMID 28298427]; GAN (BioGRID) [PMID 26460568]; GNG2 (HPRD) [PMID 12853961]; HNRNPL (BioGRID) [PMID 28611215]; KCNMA1 (BIND/HPRD) [PMID 14631046]; KDM5B (BioGRID) [PMID 19336002]; KLHL1 (BioGRID) [PMID 20147652]; MAPK15 (IntAct/BioGRID) [PMID 23602568]; NEK4 (IntAct/BioGRID) [PMID 25798074]; PCDH10 (BioGRID) [PMID 33961781]; PPP3CB (IntAct) [PMID 23669360]; TOP3B (BioGRID) [PMID 35748872]; TTYH1 (BioGRID) [PMID 33961781]; USP5 (BioGRID) [PMID 25889575, 27130589, 31455361]; VIRMA (BioGRID) [PMID 29507755].